Organism: Rattus norvegicus
Source: Gene Ontology annotations
Aspect: biological process
Evidence codes: ISO sequence orthology

Genes annotated directly (1):
- Twist1 (twist family bHLH transcription factor 1): involved in, ISO

GO term: positive regulation of endocardial cushion to mesenchymal transition involved in heart valve formation
Any process that activates or increases the frequency, rate or extent of endocardial cushion to mesenchymal transition involved in heart valve formation.
Identifier: GO:2000802
Synonyms: positive regulation of endocardial cushion to mesenchymal transition involved in valve formation
Parent terms: is a positive regulation of endocardial cushion to mesenchymal transition; is a regulation of endocardial cushion to mesenchymal transition involved in heart valve formation
Regulates: positively regulates endocardial cushion to mesenchymal transition involved in heart valve formation
